Organism: Homo sapiens
Source: Enrichr library Cancer Cell Line Encyclopedia
Set type: genes highly expressed in a cancer cell line relative to other lines
Resource: https://portals.broadinstitute.org/ccle/home

Genes (34):
- CD14 (CD14 molecule)
- KCNV1 (potassium voltage-gated channel modifier subfamily V member 1)
- GGT6 (gamma-glutamyltransferase 6)
- CDH20 (cadherin 20)
- CHRNA10 (cholinergic receptor nicotinic alpha 10 subunit)
- ASCL2 (achaete-scute family bHLH transcription factor 2)
- KCNJ8 (potassium inwardly rectifying channel subfamily J member 8)
- LOC100628307
- IGFL2 (IGF like family member 2)
- ABCB1 (ATP binding cassette subfamily B member 1)
- ERICH5 (glutamate rich 5)
- DELEC1
- HES7 (hes family bHLH transcription factor 7)
- GLS2 (glutaminase 2)
- OLR1 (oxidized low density lipoprotein receptor 1)
- GDPD3 (glycerophosphodiester phosphodiesterase domain containing 3)
- CATSPER3 (cation channel sperm associated 3)
- LMTK3 (lemur tail kinase 3)
- LOC284933
- VSNL1 (visinin like 1)
- LOC100128881
- TMEM52B (transmembrane protein 52B)
- LOC100506373
- TSSK1B (testis specific serine kinase 1B)
- TNNC1 (troponin C1, slow skeletal and cardiac type)
- LOC100507408
- AFAP1-AS1 (AFAP1 antisense RNA 1)
- RGSL1 (regulator of G protein signaling like 1)
- ADAM21 (ADAM metallopeptidase domain 21)
- AXIN2 (axin 2)
- C4BPB (complement component 4 binding protein beta)
- TNNT2 (troponin T2, cardiac type)
- ZNF511 (zinc finger protein 511)
- ZFP57 (ZFP57 zinc finger protein)

Gene list: HCT15 LARGE INTESTINE
